Disease: osteosarcoma
Species: Saccharomyces cerevisiae S288C
Database: Alliance of Genome Resources disease annotations
Description: A bone sarcoma that is located in bone that has material basis in cells of mesenchymal origin. It usually involves bones and less frequently extraosseous sites. It often involves the long bones (particularly distal femur, proximal tibia, and proximal humerus).
Identifier: DOID:3347
Synonyms: OSRC; OSTEOBLASTIC OSTEOSARCOMA; osteogenic sarcoma; osteogenic sarcomas; osteoid sarcoma; osteosarcomas
Parent terms: is a bone sarcoma; is a Bone Tissue Neoplasms
Evidence codes: IEA electronic annotation; ISS sequence or structural similarity

Associated genes (9):
- CEF1 (Cef1p): implicated via orthology, IEA based on CDC5L (Hsa)
- DUN1 (serine/threonine protein kinase DUN1): implicated via orthology, IEA based on CHEK2 (Hsa)
- MET12 (methylenetetrahydrofolate reductase (NAD(P)H) MET12): implicated via orthology, IEA based on MTHFR (Hsa)
- MET13 (methylenetetrahydrofolate reductase (NAD(P)H) MET13): implicated via orthology, IEA based on MTHFR (Hsa)
- MSH2 (mismatch repair ATPase MSH2): marker via orthology, IEA based on MSH2 (Hsa)
- MSH6 (mismatch repair ATPase MSH6): marker via orthology, IEA based on MSH6 (Hsa)
- NOB1 (rRNA-binding endoribonuclease): implicated, ISS based on NOB1 (Hsa) PMID:24714960
- PHO8 (alkaline phosphatase PHO8): implicated, ISS based on ALPP (Hsa) PMID:25860149
- RAD10 (DNA repair protein RAD10): implicated via orthology, IEA based on ERCC1 (Hsa)
